PMC8172581-42003 2021 2167 MOESM8 ESM.xlsx-upregulated Genes-1285 Genes Are Up-Regulated By IFNl3 Adjusted P-Value 0 05 log2FoldChange 1 And Normalized Number 5
Homo sapiens, Enrichr library Rummagene signatures

Study: PMC8172581
Set type: gene sets mined from supplementary tables of open-access papers
Resource: https://rummagene.com/

Labelled up (1184):
A4GALT, AADAC, ABAT, ABCA12, ABCB11, ABLIM1, ABLIM2, ABLIM3, ABTB3, ACE2, ACKR2, ACP3, ACSL1, ACTBL2, ADAMTSL3, ADAP2, ADAR, ADGRE2, ADGRE5, ADGRL2, ADGRL3, ADH7, ADM, ADRB2, ADSS1,
AIM2, AKAP3, AKR1B10, AKR1B15, AKR1C1, AKR1C2, AKR1C3, AKR1C4, ALDH1A1, ALDH3B2, ALOX12B, ALOX15B, AMOTL2, AMTN, ANK2, ANKFY1, ANKRD22, ANKRD31, ANKRD35, ANXA1, ANXA10, ANXA9, AP5B1, APOBEC3B, APOBEC3D,
APOBEC3F, APOBEC3G, APOBEC3H, APOD, APOE, APOL1, APOL2, APOL3, APOL4, APOL6, AQP3, AQP5, ARAP2, ARHGAP21, ARHGAP24, ARHGAP27, ARHGAP28, ARHGAP30, ARHGAP32, ARHGEF10L, ARHGEF37, ARHGEF4, ARID5B, ARL14, ARL4D,
ARL5B, ARRDC3, ASPG, ASPRV1, ASS1, ATF3, ATG9B, ATP10A, ATP10B, ATP12A, ATP13A4, ATP13A5, ATP6V0D2, ATP6V1G1, ATXN1, AVPI1, B2M, B3GNT7, B4GALNT3, BAALC, BAG1, BARX2, BATF2, BBC3, BBOX1,
BCAS1, BCL6, BHLHE40, BICD2, BICDL2, BLNK, BLOC1S3, BLZF1, BMP2, BMP6, BMX, BNIPL, BPGM, BPIFC, BRINP2, BSPRY, BST2, BTBD16, BTC, BTG1, BTG2, C1R, C1S, C2CD4A, C3AR1,
C5AR2, CAB39L, CADM2, CALB1, CALHM5, CALML5, CAMK1D, CAMK2D, CAMSAP3, CAPN5, CAPNS2, CARD6, CASP1, CASP4, CASP5, CASP7, CAST, CBX4, CCDC181, CCDC71L, CCDC85B, CCNA1, CD164L2, CD177, CD24,
CD36, CD52, CD55, CD68, CD86, CDC42EP4, CDH16, CDK5R1, CDKL4, CDKL5, CDKN1A, CDKN1C, CDKN2A, CDKN2B, CEACAM1, CEACAM21, CEACAM3, CEACAM4, CEACAM5, CEACAM6, CEACAM7, CEBPA, CERS3, CES2, CFLAR,
CFTR, CGNL1, CHI3L1, CHL1, CHMP1B, CHMP5, CHP2, CHRNA9, CIART, CIB2, CILP, CLCA1, CLCA2, CLCA4, CLDN1, CLDN16, CLDN17, CLDN4, CLDN7, CLEC7A, CLGN, CLIP1, CLTRN, CMKLR2, CMPK2,
CMTR1, CNFN, CNGA1, CNKSR3, CNP, COBL, COL14A1, COL25A1, COL3A1, COL5A3, COLEC10, COXFA4L2, CPA6, CPE, CPEB2, CPEB3, CPEB4, CRABP2, CRACDL, CRCT1, CREBRF, CREG2, CRISP3, CRNN, CRTAM,
CRYAB, CRYBG2, CSRNP1, CSTA, CSTB, CTNNA3, CTNNBIP1, CTSL, CTSV, CWH43, CXCL10, CXCL11, CXCL13, CXCL14, CXCL17, CXCL9, CXCR2, CYB5R2, CYLD, CYP24A1, CYP2C18, CYP2C19, CYP2C9, CYP2J2, CYP3A5,
CYP4B1, CYP4F3, CYSRT1, DACT1, DAPL1, DAPP1, DBNDD1, DCLK1, DDX60, DEFB1, DENND1B, DENND1C, DENND2C, DEPTOR, DHRS9, DHX58, DIO2, DIP2B, DLG3, DLX2, DLX3, DLX5, DMKN, DNAJB1, DNAJB5,
DNASE1L3, DPP4, DSC1, DSC2, DSC3, DSG1, DSG3, DSG4, DSP, DTHD1, DTX3L, DUOX2, DUOXA1, DUOXA2, DUSP1, DUSP10, DUSP16, DUSP5, DUSP8, DYNLT3, EDN1, EDN2, EFNA3, EFS, EGF,
EGLN3, EGR1, EGR2, EGR3, EIF2AK2, ELF1, ELF3, ELF5, ENDOD1, ENDOU, ENKUR, EPAS1, EPB41L4B, EPGN, EPHA3, EPHA4, EPHB3, EPHB6, EPHX3, EPS8L1, EPSTI1, ERBB3, ERG, ERP27, ERRFI1,
ETS2, ETV3, EVPL, F13A1, F5, FA2H, FABP5, FABP5P3, FAM25A, FAM25C, FAM25G, FAM3D, FAM43A, FAM81B, FAP, FBLN2, FBXO32, FBXO39, FBXO6, FER1L6, FETUB, FGD2, FGD3, FGF1, FGF11,
FGF12, FGF13, FGFR3, FHDC1, FLG2, FNDC11, FOS, FOSB, FOSL2, FOXN1, FOXN2, FOXO1, FOXO4, FOXQ1, FREM1, FRMD3, FRMD6, FRMPD4, FRY, FSIP2, FUT2, FUT2BP, FXYD3, FYB1, FYTTD1,
GAA, GAB2, GAB4, GABARAPL1, GABARAPL3, GADD45A, GADD45B, GALNTL6, GAREM1, GAS1, GAS7, GBP1, GBP2, GBP3, GBP5, GCNT3, GCNT4, GCOM1, GDPD3, GGT6, GIPR, GJA1, GJB6, GLTP, GMPR,
GNA15, GOLGA7B, GPC3, GPC6, GPNMB, GPR157, GPR15LG, GPR83, GRB7, GRHL1, GRHL3, GRID1, GRIK2, GSDMA, GSDMC, GSN, GSTA1, GSTA2, GSTA3, GSTA5, GTF2IRD1, GTF2IRD2, GTF2IRD2B, GTPBP1, GTPBP2,
GUCA1B, GUCY1A1, GUCY1B1, H3-3A, H3-5, HCAR2, HCAR3, HDX, HELZ2, HERC6, HES1, HES2, HES5, HFM1, HLA-DRA, HLF, HOMER2, HOPX, HPGD, HR, HS6ST3, HSD11B2, HSD3B7, HSH2D, HSPB1,
HSPB8, HUS1B, HYAL1, ID1, ID2, ID3, ID4, IDH2, IDO1, IER2, IER5, IER5L, IFFO2, IFI27, IFI27L1, IFI27L2, IFI35, IFI44, IFI44L, IFIH1, IFIT1, IFIT1B, IFIT2, IFIT3, IFITM1,
IFITM10, IFITM2, IFITM3, IGFBP3, IGFBP5, IGFL2, IGFL3, IGFL4, IGSF11, IGSF8, IKZF2, IL15, IL15RA, IL16, IL1R1, IL1RN, IL20, IL20RB, IL22RA1, IL23R, IL36G, IL36RN, IL38, ILDR1, IQANK1,
IRAG1, IRF1, IRF2, IRF5, IRF6, IRF7, IRF9, IRX3, ISG15, ISG20, ITGB7, IVL, JAK2, JARID2, JUN, JUNB, JUND, JUP, KALRN, KANK4, KBTBD8, KCND3, KCNE1, KCP, KCTD11,
KDM7A, KIAA0513, KIF26B, KLF10, KLF11, KLF13, KLF2, KLF3, KLF4, KLF5, KLF6, KLF9, KLHL31, KLK10, KLK11, KLK12, KLK13, KLK6, KLK7, KLK8, KLRG2, KPNA7, KPRP, KRT1, KRT10,
KRT13, KRT14, KRT16, KRT17, KRT2, KRT23, KRT24, KRT33A, KRT4, KRT6A, KRT6B, KRT6C, KRT75, KRT78, KRT9, KRTDAP, KSR1, L3MBTL4, LAMP3, LAP3, LBH, LCE3A, LCE3B, LCE3C, LCE3D,
LCE3E, LCN2, LDHC, LGALS3, LGALS3BP, LGALS7, LGALS7B, LGALS9, LGALS9B, LGALS9C, LGALSL, LGI3, LIMCH1, LIPH, LIPK, LIPN, LMO2, LMO7, LMOD2, LNX1, LPAR6, LRAT, LRATD1, LRATD2, LRP2,
LRRC4, LSAMP, LURAP1L, LVRN, LY6D, LY6E, LY6G6C, LYNX1, LYNX1-SLURP2, LYPD3, LYPD5, LYPD6B, MAB21L3, MAB21L4, MAF, MAFB, MAFF, MAL, MAL2, MALL, MAML3, MAOB, MAP2, MAP3K8, MAPK4,
MAPK6, MAPK8IP2, MAST4, MASTL, METRNL, MGAM2, MINDY1, MLIP, MMP1, MMP10, MMP13, MMP28, MMP3, MMP7, MN1, MNDA, MNT, MOB3C, MPP7, MSMB, MTSS1, MUC15, MUC16, MUC20, MUC21,
MX1, MX2, MXD1, MXD3, MXI1, MYB, MYCBP2, MYCL, MYCLP1, MYD88, MYH14, MYO5B, MYOM3, MYRFL, MYZAP, N4BP1, NAPA, NCALD, NCAPH2, NCCRP1, NCF2, NCOA7, NDRG1, NDRG2, NEBL,
NECTIN4, NEK5, NEURL1B, NFASC, NFIL3, NFKBIA, NGEF, NID1, NIPAL4, NKD1, NLRC5, NLRP10, NMI, NOCT, NOD2, NOTCH3, NPAS2, NPAS3, NPNT, NPR3, NR1D1, NR4A1, NR4A2, NR4A3, NRARP,
NRBF2, NRIP1, NT5C2, NUPR1, NWD2, OAS1, OAS2, OAS3, OASL, OCLN, OGFR, OLFML2A, OPTN, OR52N4, OVGP1, OVOL1, PABIR3, PADI1, PADI2, PAIP2B, PALMD, PAPPA, PAPPA2, PAQR5, PARD3B,
PARP10, PARP12, PARP14, PARP9, PATL2, PCDH1, PCDH17, PCDHB10, PCDHB11, PCDHB12, PCDHB13, PCDHB14, PCDHB15, PCDHB16, PCDHB2, PCDHB4, PCDHB5, PCDHB6, PCDHB7, PCDHB8, PCDHB9, PCDHGA10, PCDHGA3, PCDHGA4, PCDHGA7,
PCDHGB1, PCDHGB8P, PCDHGC5, PCP4L1, PDCD4, PDE7B, PDE9A, PDZD2, PELI1, PERP, PGGHG, PGLYRP3, PGLYRP4, PHF11, PHLDB3, PIGA, PIK3AP1, PIM1, PIM3, PIP5K1B, PITPNM3, PITX1, PKIB, PKP1, PLA2G3,
PLA2G4D, PLA2G4E, PLA2G4F, PLAC8, PLBD1, PLCD1, PLD1, PLEKHA4, PLEKHA6, PLEKHA7, PLEKHF2, PLEKHG1, PLEKHM1, PLSCR1, PMAIP1, PML, PNPT1, PNRC1, POF1B, POLR2J, POLR2J2, POLR2J3, POLR2M, POU2F3, POU3F1,
PPARG, PPARGC1A, PPBP, PPFIBP2, PPL, PPM1K, PPM1L, PPP1R14C, PPP1R15A, PPP1R3B, PPP1R3C, PPP2R2C, PRDM1, PRICKLE4, PRKCE, PRKN, PROS1, PRR5L, PRSS1, PRSS2, PRSS3, PRSS3P2, PSCA, PSG1, PSG3,
PSG4, PSG6, PSG7, PSG8, PSG9, PSMB8, PSMB9, PTGFR, PTK2B, PTPRR, PWWP3B, PYHIN1, RAB10, RAB11FIP1, RAB25, RAB27B, RAB38, RAB3D, RAB44, RAB9A, RAET1E, RAET1G, RAET1L, RAG1, RALGPS2,
RAP2B, RAPGEFL1, RARG, RASA4, RASA4B, RASAL1, RASD1, RASEF, RASGEF1B, RASGRP3, RASSF10, RASSF2, RASSF5, RBBP8NL, RBCK1, RBM11, RBM20, RBM43, RBM46, RBM47, RCAN1, RCOR1, RDH12, REC8, RET,
RGS17, RGS2, RHBG, RHCG, RHOB, RHOV, RICTOR, RIGI, RIMS3, RIPK1, RNASEL, RND1, RND3, RNF11, RNF114, RNF122, RNF144A, RNF144B, RNF152, RNF19B, RNF213, RNF222, RORA, ROS1, RPTN,
RRAD, RRAGC, RRAGD, RRH, RSAD2, RTN4RL1, RTP4, RUBCN, S100A14, S100A4, S100A7, S100A7A, S100A7P3, S100A8, S100A9, SACK1A, SACK1B, SACK1C, SACK1E, SAMD9L, SAMHD1, SBSN, SCART1, SCEL, SCNN1B,
SDCBP2, SDR9C7, SECTM1, SELENBP1, SEMA3D, SEMA5B, SERPINA3, SERPINB1, SERPINB11, SERPINB12, SERPINB13, SERPINB2, SERPINB3, SERPINB4, SERPINB5, SERPINB7, SERPINB9, SERPINE1, SERTAD1, SERTAD3, SESN3, SFTPD, SGK1, SGPP2, SH3BGR,
SH3BGRL2, SH3PXD2B, SHF, SHFL, SIDT1, SIK1, SIPA1L2, SLC10A6, SLC13A5, SLC15A3, SLC16A9, SLC1A1, SLC1A2, SLC22A23, SLC25A25, SLC25A28, SLC26A9, SLC27A2, SLC28A3, SLC2A12, SLC34A2, SLC35F4, SLC39A2, SLC5A1, SLC5A10,
SLC6A13, SLC6A14, SLFN5, SLK, SLPI, SLURP1, SMAD6, SMAD7, SMAD9, SMIM14, SMIM5, SMTNL1, SNX31, SOCS1, SOCS3, SOCS6, SORCS2, SOWAHB, SOWAHC, SOX21, SP100, SP110, SP140, SP140L, SP6,
SPINK1, SPINK5, SPINK6, SPINK7, SPOCK3, SPON2, SPRR1A, SPRR1B, SPRR2A, SPRR2B, SPRR2D, SPRR2E, SPRR2F, SPRR2G, SPRR3, SPRR4, SPTSSB, SSBP2, STARD5, STAT1, STAT2, STEAP4, STRA6, STUM, STX11,
STX19, SULF1, SULT1E1, SULT2B1, SUSD4, SYNPO2, SYT15, SYT15B, SYT7, SYTL5, TACSTD2, TAGLN, TAP1, TCAF2, TCAF2C, TCEA3, TCIM, TDRD7, TENT5A, TENT5B, TENT5C, TEX55, TFAP2C, TGFB3, TGIF1,
TGM1, TGM3, TGM5, THBD, THEMIS2, THRA, THSD1, TIAM1, TICAM1, TIMP2, TINCR, TINF2, TIPE3, TLCD2, TLDC2, TLE4, TLR3, TLR5, TMC1, TMC8, TMEM132B, TMEM140, TMEM184A, TMEM265, TMEM45B,
TMEM63C, TMEM71, TMEM79, TMEM86A, TMEM95, TMPRSS11A, TMPRSS11B, TMPRSS11D, TMPRSS11E, TMPRSS11F, TMPRSS13, TMPRSS2, TMPRSS4, TMTC1, TNFAIP2, TNFAIP8, TNFSF10, TNFSF8, TNNT1, TNNT2, TP53INP2, TPRG1, TRAF3IP3, TRANK1, TREM1,
TREX1, TRIB1, TRIM14, TRIM2, TRIM21, TRIM25, TRIM29, TRIM38, TRIM56, TRIM69, TRPS1, TRPV3, TSC22D1, TSC22D3, TSLP, TSPAN8, TTC22, TTC39A, TTC9, TTLL11, TUBB2A, TUBB2B, TYMP, UBA7, UBE2L6,
UBQLNL, UGT2B10, UGT2B11, UGT2B15, UGT2B17, UGT2B28, UGT2B4, UGT2B7, ULBP1, ULBP2, ULBP3, UNC45B, UNC5B, UNC93B1, UPK1A, UPK1B, USP18, USP2, USP41P, USP54, VAV3, VILL, VSIG10L, VSNL1, VTCN1,
VWF, WDR49, WNT10A, WNT5B, XAF1, XKRX, XRN1, YPEL2, YPEL5, ZBP1, ZBTB22, ZBTB42, ZBTB43, ZBTB7B, ZBTB7C, ZC3H6, ZC3HAV1, ZCCHC2, ZCCHC24, ZFP36, ZFPM2, ZFYVE26, ZNF107, ZNF185, ZNF208,
ZNF365, ZNF467, ZNF729, ZNF750, ZNF784, ZNF91, ZNF99, ZNFX1, ZSCAN4
